# mammary gland lobule development (GO:0061377)

Organism: Homo sapiens
Source: miEAA, GO Annotations indirect mature

microRNAs (7):
- hsa-miR-1237-3p
- hsa-miR-4446-5p
- hsa-miR-1248
- hsa-miR-6868-3p
- hsa-miR-95-5p
- hsa-miR-3121-3p
- hsa-miR-3163
